# inner SZ in posteror frontal cortex (motor cortex)

Organism: Homo sapiens
Source: Harmonizome dataset Allen Brain Atlas Prenatal Human Brain Tissue Gene Expression Profiles
Set type: tissue
Association: gene-tissue associations by differential expression of gene across tissues
Measurement: gene expression by microarray

High expression (408):
SPRR4 PRSS33 NHLH1 HNRNPCL1 ST13P2 DDX55 EZR CCDC97 ZBTB5 SETD7 ST13P18 CLDN20 PCDHB2 C4orf46 FPR3 MYT1 GAS1 HGD VPS13B TREH LOC284926 H2AC19 EPB41L4A-AS2 ST13P1 MUC21
RAB12 ZNF610 CENPI COPA GRAP ZNF286A BCL2L13 CTNND1 BAHD1 RBMS2 IP6K2 APPL2 ST13P4 PCDHB3 H2BC14 SDCCAG8 ZNF426 H2AC6 HNRNPA1P33 TRIM9 TMEM92 LOC400943 PHC3 FRG1BP CDA
ESD KISS1R CCER2 NOP14 ZNF564 NKX3-2 SI TMEM170A ZNF253 PRKY SFTPA1 ZNF701 INSM1 PCDHB16 CORO1C LOC284837 CRNKL1 ROBO2 H2AC15 H3C13 EXOSC7 LRIG2 OR2A20P ANKRD40 SLU7
ITPRIP H2AC12 H2BC26 UNC5D B3GNT8 H2BC9 CNR1 INSIG2 ZNF570 PCK1 HNRNPA1P60 NOTCH1 MTRFR HNRNPA1P35 KDM2A PRSS48 ERCC1 SMARCE1 RNF207 CD72 SLCO1C1 METTL14 LY6G6D PDPR SPART-AS1
MMP14 H2BC13 CCL19 SCML2 HNRNPA1P12 AKAIN1 LRP5 LEMD1 CLEC1B OR52B4 PRKX H2BC10 ACTL6A FMO1 SYF2 RBMXL3 RHOXF2 RNF148 LOC100288788 OR2A9P BHLHE23 ZNF33A THTPA OR4M1 ZFPL1
GUCY1B2 DMRTB1 PROK1 PDE9A FBXL3 H3C11 MS4A1 PDK2 PROKR1 C1RL EIF1P3 CBX8 RGS21 ITPRIPL1 H2BC8 SGCB MIR99AHG H3C15 H2BC7 FRMD7 RPL13AP17 H2BC17 H2BC6 CDHR1 HNRNPA0
TANK SERINC2 HPSE BTF3P11 H4C6 CNTFR FCGBP SMARCC1 SNRNP35 IGFBPL1 EIF3F PECR OR2A4 HDAC8 NNMT FGG MRPL53 ARAP3 UXT ALX4 KDM5B KHDC4 PPP1R17 CCDC77 YLPM1
CLLU1-AS1 HEG1 MUC5AC PDE6A CYTL1 EVA1C PIGH BCL9L HIGD2A ASCL1 RESF1 CELSR2 DCDC2B SYNE2 JUND PALMD EPSTI1 MOCS3 ITPRID1 HS3ST1 TP53 ITGB3BP H3C1 USP12 FAM221A
GPD1 MACROH2A1 MKRN3 ABHD16A ZNF486 PRKCQ-AS1 HADHA LOC729088 PHC2 GPR20 CCDC83 GPX3 ZSCAN20 SOX11 CA2 GSX2 SKA2 GPR146 GOLGA6L2 DLEU2 STAT5B PPP2R5C CHRDL1 H4C5 HES6
AQP5 SINHCAF LRP8 GC ATF1 PPP2R1B LOC730183 SORBS2 ETHE1 H3C6 ANGPTL2 TTYH2 WBP2 ZNF93 H4C9 H2BC5 H4C14 IST1 ST13 RASGRP1 HKDC1 ZNF516 H2AC8 ITGB8 LOC286359
PRDM13 STX1B RHOBTB3 HNRNPA1L2 KCTD6 PHF21B BLZF1 ZNF563 CHRDL2 BMPR1A DANCR EGF RPL32P3 DDAH2 BMS1 ZNF682 ZNF217 INO80C SGO1 ZNF256 DUSP11 SCRN1 WARS2 SEPTIN9 LOC439933
FGFR2 H2AC20 C8orf88 STAG1 LOC644422 BANP HSCB MTCL2 H3C4 TTC31 ZFX ISY1 BMP7 H2BC4 PCDHGA5 PCDHB15 FGF21 RNF114 NPM1P39 BCCIP CD151 MCL1 MED30 EEF1AKMT3 NASP
GCG ZNF438 HORMAD2 H2AC7 RAD17 TGFB1I1 SLC25A53 H2AC16 NRG1 DLGAP1-AS2 TPT1P8 HAPSTR1 EIF3G HBP1 HLA-F-AS1 MSH5 F2R XRCC5 BLTP3B H4C8 BTF3 XPO7 ZNF823 STX8 ROCK1
DMC1 RIPPLY1 H2AC17 ZNF773 LCA5 ZNF266 ZNF260 H1-4 H2AC13 KLHL7 LOC441722 TNFRSF10A RTKN PREX1 PLXNB2 HPD SOX3 MEX3B H2AC21 EDN2 LY6G6E ZNF71 TUBGCP3 MTARC1 SNAPC3
ZBTB33 RTTN APBA3 GADD45A CHRNA9 LAD1 NFE2L2 AMOTL1 TOMM20P4 WIPF3 TMED4 CCDC88C H2BC3 RENBP LSM2 OR9G9 MED12 KBTBD2 TANGO6 H2BC15 ZNF212 BLOC1S5 MFAP2 H2AC4 USP3
KRT17P5 CEMIP2 AFF4 NSL1 H3C3 RPL31 ECE1 FRS2 SLFN12L KIAA0586 DLL1 KXD1 MRPL51 ZNF439 KLHL24 LOC441454 FKBP7 FKBP8 E2F8 TIFA HUS1 MED6 EOMES FHDC1 PDCD7
MAGEF1 TOPBP1 PDE1C PTPN23 DBR1 SNHG1 KIF24 RANBP3L

Low expression (478):
AMMECR1L, SPRN, KCNJ16, CYB561, SPAG1, ERCC4, SNX21, ATR, C2CD2, B4GALT6, ZC3H12B, SPATA2, SRPRB, MBLAC2, PREPL, GNPNAT1, LRP11, PSMG1, ZDHHC16, ABCC10, LINC01140, RUNDC1, CFAP206, AK8, STAR,
TMC7, CETN4P, ENPP5, LYPLA2P1, RARS1, FADS3, INPP5A, DUSP18, MDH1B, HLA-DRB4, POLR3H, SGSM3, OPRK1, SPACA9, SOWAHD, AAGAB, ATOSB, TMEM232, DYNLT2B, SLC2A11, IQSEC1, TIRAP, FBXO6, ST3GAL2, MIPEP,
MOV10L1, ADCY5, SCN9A, RPGRIP1L, CUL2, LRRC56, DPY19L2P3, ZNF215, FBXO9, ARPC2, HYDIN, RHBDD3, TMEM250, TMEM121, HSPH1, AP3M2, KIFC3, PRR29, GHITM, DIPK1A, KCTD17, DKK2, MRTFB, WDR7, NEO1,
ZFYVE9, HSPA8, FAM174B, IFT22, NAGLU, IL1RAP, ZNF706, ZBTB47, MAGEE1, ABCG4, LOC100289361, ZBTB34, DYNLL1, KCNJ14, FFAR2, OSBPL1A, SFTPD, TMED8, AGTPBP1, BEX2, ERICH3, ANKRD54, MTCH2, PLPP6, ST6GALNAC6,
MDH1, COX18, RYR2, KCMF1, DRC9, CCNQ, LGALS7, KNDC1, FAM169A, EXOC2, CDH9, NCOA7, FBXL15, PDE1B, DALRD3, PGP, ARL2, DIS3L, STOML1, TRIM66, ENTPD6, PARM1, NIT2, CABYR, D2HGDH,
CCDC30, FAAP100, PPP1R37, KLC3, C6orf58, TMEM268, LRRC73, KCNMA1, PIERCE1, ENTREP3, ATG16L2, CLTC, RNF157, DCAF4, PHLDA3, NORAD, UBC, RALGPS2, CHD5, SNORC, SETDB2, OGDHL, HLF, PRXL2B, TTL,
CCT4, CYB5D2, FAM156A, SCFD1, POR, TRIM64EP, MAP7D2, IQCH, FGF7, SMIM10L2B, SPON1, ATP2B3, SIK3, AMACR, TRPM3, SLC48A1, IQCK, LOC90784, TAB3, F8A1, LRRC46, MGA, CX3CL1, NICN1, SLC41A2,
NME9, LGI2, PRKAR2B, DTX4, NUDT13, NECAB1, TRAF3, B3GALNT1, PEDS1, ORAI2, TPD52, PRLHR, FRAS1, TNFSF9, SPESP1, VPS41, RAB11FIP5, PNMA2, CCDC85A, KLHL36, MST1P2, EFNB3, PDGFA, RFPL3S, SEC61A2,
SLC29A1, CDRT15P3, SSC4D, UBE3D, PIP4P1, RABEP1, LOC100287525, NIBAN3, HLA-DRB5, ABCA6, ZNF488, ERICH2, SLC2A13, PPIL1, SLC30A3, ZNF471, TUBE1, ATP13A3, C12orf76, ENTPD3, WTIP, PSD, DUSP2, CCDC24, PRRT3,
DUSP3, CFAP77, HTR7P1, CFD, DPP8, DGKE, STK32C, HEATR3, BRINP3, PRCD, CLOCK, TRAPPC10, TSPAN19, ECPAS, CFAP263, CFAP184, ANKRD42, TLCD4, OR3A2, SLC25A19, ACSL3, TMOD2, CYP21A2, LMLN, SNX10,
SLC25A14, SNHG11, DENND4B, LGALSL, GBA3, PTPN3, MESP1, FBXL2, BEX3, ZNF512B, RFK, ZNF271P, HLA-DRB1, MBLAC1, URB1-DT, ABHD12B, EFR3A, SMIM13, MAEL, ENTREP2, SLC25A33, PCYOX1, OR13H1, GOLGA1, TNFAIP2,
PAXIP1-DT, NAA38, ENTPD2, DMGDH, C1orf74, TMEM170B, TRIB3, EEF1A1P24, PIGK, RIMBP3, HK1, KIF17, LGR4, CRYBG2, PPCS, FBXO27, ESPNL, SULT1A2, ZNF517, AARD, TENT4B, NSF, SPATA4, ARMC2, DYNLT3,
FAABTP, NEBL, LOC155060, SCO2, PBX4, ELOVL3, RET, NR2F6, HAGHL, RUSC1, DGCR5, SLC2A3P1, MCF2L2, KLHL41, ENPP2, ESRRG, NXNL1, FBXO15, UCHL1, AGBL3, WDR44, BBS12, CCDC87, PANK3, MAP1A,
KCNN2, KCNC4, CTPS1, ADAM21, FAM81A, FAM133A, ARL3, WHAMMP3, ABHD12, ABHD17C, PNPLA4, ACOT4, HLA-DRB3, PPM1M, SYNGR3, IL27RA, WIF1, C3orf18, ANKRD30BL, SRD5A3, MAPK8IP1, SPIN2B, RIPPLY3, HOMER2, GET4,
ECEL1, DNAJC3-DT, ARMC9, GREM2, LOC644189, CHMP2B, CLCNKB, ASB6, HMGCR, CCNQP1, CHRNA7, ING2, PNMA3, ATP9A, TRIM51EP, ASPNAT, DPPA3P2, PLPPR2, RARS2, PSEN2, IZUMO4, MMACHC, CCDC85B, GABRG1, QTGAL,
NEURL1B, CABP1, PYCR3, ZNF329, PCDH1, HAPLN2, TECPR2, SLC11A2, ZNF296, PLD6, RGS11, CCNL2, SLC5A7, CDK10, PPFIA3, LINGO2, TRUB1, MVK, RPL15, STK11IP, CLBA1, EMC10, ZNF652, GOT1, PDE4A,
EGLN2, ELK3, CFAP157, ATP6V0E2-AS1, CDK18, PRKCG, GLS2, CFAP91, TPK1, NDFIP2, PPP1R26, FBXW5, RELL2, ARHGEF12, GLT1D1, ARMH3, NR5A1, OPCML, PSMG4, B3GALT4, SCUBE3, CEP19, SPRR2G, MAFG, CNRIP1,
SLC2A6, TPST1, DNAI7, SYBU, DTNBP1, DIPK1B, FUCA1, UGP2, AP2A1, MSX1, DNAJC25, LOC151174, EZHIP, FAM78B, SLC5A12, NFE2L3P2, RSPH9, YJEFN3, CYB5D1, TBCB, CCDC184, SIRT5, UNC5C, SUSD5, TNFSF4,
TPGS1, TRAPPC5, XPNPEP1, CALM2, ASB4, ABCA5, VDAC1, ATP6V1C1, PRRG4, C10orf95, YWHAZ, SNAPC5, ATG9A, FOXD4L3, DDN, LMBR1, CNNM4, LOC100286946, ACHE, TMEM38A, LRRN4CL, TMEM171, SNCA, IFT57, MYOG,
DENND10, ATP5IF1, MAP9
